# Eisenmenger syndrome

Organism: Homo sapiens
Source: Enrichr library Rare Diseases AutoRIF ARCHS4 Predictions
Set type: genes associated with a disease
Resource: https://amp.pharm.mssm.edu/geneshot/

Genes (200):
PCK2, PHRF1, CYP4F2, SLCO2B1, CORO1B, ESRRA, APH1A, MAN2B1, MAP3K3, CAPNS1, ACAA1, HNF4A, DNM2, PLCB3, KCNQ1, PCYT2, MBL2, NAGLU, AKR7A3, SH3BP1, H6PD, TMEM37, REXO1, CDHR2, ISY1-RAB43,
CERS2, CHMP4B, AGPAT2, TNFRSF1A, NUCB1, SERPINA1, C4A, CTSZ, KHNYN, PLEKHM2, OGFR, GPT, C1QC, BCL3, APOA5, TPCN1, MYO1A, C6, TGOLN2, AMN, C8A, CES2, IGF2R, MST1, C1S,
GNAI2, ENTPD8, SLC46A3, MVP, MINK1, INF2, TRAPPC14, SBNO2, MTTP, HPR, FCGRT, MAP3K11, UPF1, SEC16B, TLN1, ALDH4A1, SEPTIN9, SECTM1, F9, ANPEP, WDTC1, UGT2B7, PRAP1, CREB3L3, MOGS,
KHK, ARHGAP27, FGA, HPX, VNN1, PPP6R1, CYP4F12, POR, TNFRSF14, ABCD1, SELENOP, ERF, LMF2, C8B, TMEM127, PGAP6, CTSD, SLC38A10, C1orf115, MYO9B, CPB2, TBC1D2B, ALDOB, AMDHD2, ARAP1,
PNPLA6, ZNF865, NR1I2, MGAT1, CFB, STAT6, FGB, ANXA11, LASP1, FBXW5, OTC, KIAA2013, XAB2, PLXNB2, MYH9, LAMP1, TMBIM1, PCK1, ENG, RXRA, MTND4P20, ZDHHC5, GNB2, SLC2A2, RAB5C,
MAPKAPK2, CLCN7, MOGAT2, TOM1, C2, UNC93B1, ITIH4, COL18A1, ACSM5, SLC39A5, GNA11, C3P1, TEP1, CTSA, GBA3, PC, LRP10, GLYCTK, FURIN, RAB35, SLC12A7, DGAT1, CLPTM1, FLII, USF2,
CYP2C8, SLC22A1, CYP2J2, WDR81, FBRS, TGFBR2, PEPD, ASL, ACADVL, LRP5, C9, ACSL5, CYP2C18, TAOK2, ALDH2, ANAPC2, SDF4, SLC5A9, TMEM259, CCL15-CCL14, SUN2, MGAT4B, GRINA, C1RL, P4HB,
PLG, CLRN3, SLC4A2, AP5Z1, TCIRG1, EML3, CYP27A1, GRN, TMEM176A, CTDSP1, MAT1A, ZSWIM8, STAT3, AP1B1, PPP1R12C, GAK, ITIH1, CDHR5, PLXND1, ARHGEF18, NR1H4, IL13RA1, GAA, CYP2C9, TMEM82
